Transcription factor: SIRT6 (sirtuin 6) (part 2 of 2)
Species: Homo sapiens
Database: TFLink, small- and large-scale evidence

Targets, continued:
MTR, MTREX, MTRF1, MTRR, MTTP, MTX1, MUC1, MUC17, MUC20, MUC3A, MUS81, MUSK, MUTYH, MVB12B, MYCBP, MYD88, MYG1, MYH10, MYH9, MYL12A, MYL4, MYL6B, MYNN, MYO15A, MYO18A,
MYO19, MYO1A, MYO7B, MYO9B, MZT2A, N4BP1, N4BP2, NAA60, NAA80, NAB2, NABP1, NACA, NACC1, NACC2, NADK, NADK2, NAE1, NAGK, NAGLU, NAGPA, NAMPT, NAP1L4, NAPB, NAPEPLD, NAPRT,
NAPSA, NASP, NAT1, NAT10, NAT14, NAT9, NAV1, NAXE, NBEAL2, NBN, NCAPD3, NCAPG2, NCBP1, NCBP2AS2, NCDN, NCEH1, NCKAP1, NCOA2, NCOA7, NCR3LG1, NDC80, NDRG3, NDRG4, NDST1, NDST2,
NDUFA11, NDUFA2, NDUFA7, NDUFAF1, NDUFAF2, NDUFAF3, NDUFAF7, NDUFB1, NDUFB11, NDUFB3, NDUFB5, NDUFB7, NDUFC2-KCTD14, NDUFS2, NDUFS7, NDUFS8, NDUFV2, NDUFV3, NECAB3, NECAP2, NEDD4L, NEIL1, NEK3, NEK4, NEK6,
NEK8, NELFA, NELFCD, NELFE, NEMF, NEMP1, NEMP2, NENF, NET1, NEU1, NEXN, NFATC2, NFATC4, NFE2L1, NFE2L2, NFIL3, NFIX, NFKBIA, NFRKB, NFS1, NFYC, NIBAN3, NIP7, NIPAL1, NIPBL,
NISCH, NIT1, NKAIN4, NKAPD1, NKIRAS1, NKIRAS2, NKTR, NLN, NLRX1, NMD3, NME1, NME2, NME3, NME7, NMRAL1, NMT1, NOC4L, NOCT, NOL10, NOL11, NOL12, NOL4L, NOL7, NOL8, NOLC1,
NOM1, NOP10, NOP16, NOP2, NOP53, NOP56, NOP58, NOPCHAP1, NOS3, NOSIP, NOSTRIN, NPAS1, NPAT, NPB, NPHP4, NPLOC4, NPM3, NPRL2, NPRL3, NR1D1, NR1H2, NR1H3, NR2C1, NR2C2, NR2C2AP,
NR2F2, NR3C1, NR4A2, NR6A1, NRAS, NRBP1, NRDC, NRIP3, NRL, NSA2, NSD2, NSD3, NSG1, NSL1, NSMCE2, NSMCE4A, NSRP1, NT5C1B, NT5C3B, NT5DC2, NT5DC3, NTAN1, NTHL1, NTMT1, NTN4,
NTPCR, NTRK1, NUB1, NUBP1, NUBP2, NUCB2, NUCLEOLIN, NUDCD1, NUDCD2, NUDCD3, NUDT1, NUDT19, NUDT2, NUDT22, NUDT5, NUDT6, NUDT8, NUDT9, NUF2, NUMA1, NUP107, NUP153, NUP155, NUP205, NUP210L,
NUP214, NUP35, NUP37, NUP43, NUP50, NUP54, NUP62, NUP85, NUP88, NUTM1, NXF1, OAF, OARD1, OAT, OAZ1, OAZ3, OCIAD1, ODAD1, ODAD3, ODAD4, ODR4, OGA, OIP5, OLA1, OLFML2B,
OLFML3, OMA1, OOSP2, OPA1, OPN1SW, OPN5, OR10D3, OR14K1, OR51M1, ORAI3, ORC3, ORMDL1, OSBPL5, OSGEP, OSGIN1, OTUD5, OTULIN, OXLD1, OXSR1, P2RY11, P3H1, P3H3, P4HA2, P4HB, PABIR1,
PACC1, PACS1, PACSIN3, PADI4, PAFAH1B3, PAIP2, PAIP2B, PAK1, PALMD, PAM16, PANK2, PANK3, PANO1, PANX1, PAQR6, PAQR8, PARD6G, PARK7, PARP1, PARP16, PARP6, PARS2, PAXBP1, PAXIP1, PAXX,
PBLD, PC, PCBD1, PCBP1, PCBP2, PCBP4, PCCB, PCGF1, PCID2, PCIF1, PCLAF, PCLO, PCM1, PCMT1, PCNT, PCSK6, PCYT1A, PDAP1, PDCD11, PDCD2, PDCD6, PDCD6IP, PDCL2, PDE3B, PDE4A,
PDE4C, PDE6G, PDE7A, PDF, PDGFRB, PDK2, PDLIM3, PDLIM7, PDPK1, PDXDC1, PDXK, PEA15, PEAK1, PEBP1, PELI3, PER1, PER3, PEX1, PEX13, PEX19, PEX26, PEX3, PEX39, PFDN1, PFDN2,
PFKM, PFKP, PFN1, PFN4, PGAM2, PGAP2, PGAP3, PGBD2, PGBD3, PGBD4, PGD, PGM3, PHACTR4, PHAF1, PHAX, PHC1, PHC2, PHF19, PHF23, PHF6, PHF8, PHKG1, PHLDB1, PHOX2A, PHPT1,
PHTF1, PHYKPL, PI16, PI3, PI4KB, PICALM, PIDD1, PIGB, PIGG, PIGM, PIGN, PIGO, PIGV, PIGZ, PIH1D1, PIH1D2, PIK3C2B, PIK3CB, PIK3R3, PILRA, PILRB, PIM1, PIN1, PINK1, PINLYP,
PIP4K2B, PIP4P1, PIP4P2, PIP5K1B, PIP5KL1, PIPOX, PITPNM2, PJA2, PKD2, PKIB, PKLR, PKM, PKMYT1, PKN1, PLAAT5, PLAC8, PLAG1, PLAUR, PLB1, PLCD3, PLCH1, PLD3, PLD6, PLEC, PLEK2,
PLEKHA7, PLEKHB2, PLEKHF1, PLEKHG1, PLEKHG2, PLEKHG4, PLEKHG5, PLEKHM2, PLEKHN1, PLEKHO1, PLK1, PLK4, PLOD1, PLPBP, PLRG1, PLS1, PLXDC1, PLXNC1, PM20D2, PMEL, PML, PMPCA, PNISR, PNKD, PNLDC1,
PNLIP, PNMT, PNN, PNPLA4, PNPLA8, POC5, PODNL1, PODXL, POFUT1, POFUT2, POFUT4, POGK, POLB, POLD3, POLDIP2, POLDIP3, POLE2, POLG, POLG2, POLN, POLR1A, POLR1H, POLR2A, POLR2G, POLR2K,
POLR3C, POLR3D, POLR3F, POLR3G, POLR3K, POMT1, POMZP3, POP5, POP7, POR, POT1, POU2F1, POU2F2, POU4F1, PPA1, PPCS, PPFIA1, PPFIA3, PPFIA4, PPIA, PPIE, PPIH, PPIL1, PPIL3, PPL,
PPM1B, PPM1G, PPM1H, PPM1J, PPM1M, PPOX, PPP1R11, PPP1R12C, PPP1R13L, PPP1R14B, PPP1R15A, PPP1R15B, PPP1R37, PPP2R1B, PPP2R2A, PPP2R5C, PPP2R5D, PPP3CC, PPP4C, PPP4R1, PPP4R2, PPP4R3A, PPP6R1, PPP6R3, PPT1,
PPWD1, PRADC1, PRAME, PRC1, PRCC, PRCD, PRDM2, PRDX5, PRG3, PRIM1, PRKAA1, PRKAB1, PRKACA, PRKAG1, PRKCB, PRKCI, PRKCSH, PRKD2, PRKD3, PRKDC, PRKN, PRKRIP1, PRLR, PRMT1, PRMT2IP,
PRMT5, PRMT7, PROK1, PRPF19, PRPF31, PRPF38A, PRPF39, PRPF4, PRPF40A, PRPSAP2, PRR12, PRR14, PRR14L, PRR25, PRR3, PRR5, PRR5L, PRR7, PRRG2, PRRT4, PRSS1, PRSS58, PRX, PSAP, PSD,
PSEN2, PSMA3, PSMA5, PSMB10, PSMB2, PSMB3, PSMC2, PSMC5, PSMD11, PSMD2, PSMD5, PSME2, PSME3, PSMG1, PSMG2, PSPN, PSTPIP1, PTBP1, PTCD1, PTCD2, PTCD3, PTDSS1, PTEN, PTGES3, PTGR1,
PTGR2, PTK2, PTK2B, PTMA, PTOV1, PTP4A1, PTP4A2, PTPA, PTPN12, PTPN2, PTPN4, PTPN6, PTPN9, PTPRA, PTPRCAP, PTPRM, PTPRR, PTPRU, PTRHD1, PTS, PTTG1IP, PUF60, PUM1, PUM2, PUM3,
PURB, PUS10, PUS7, PUSL1, PWWP2A, PWWP3A, PYCR1, PYCR3, PYGM, PYM1, PYROXD2, QKI, QNG1, QRICH1, QSER1, QSOX1, QTGAL, QTMAN, R3HCC1L, R3HDM2, RAB11A, RAB11FIP4, RAB11FIP5, RAB1A, RAB1B,
RAB21, RAB2B, RAB30, RAB32, RAB33B, RAB34, RAB3GAP2, RAB40C, RAB42, RAB4A, RAB6A, RAB7A, RAB8A, RABGAP1L, RABGGTA, RABGGTB, RACK1, RAD23A, RAD51AP1, RAD51C, RAD52, RAD9A, RALBP1, RALGDS, RAMAC,
RAN, RANBP1, RANBP2, RANBP3, RANBP9, RAP1A, RAP1GAP, RAP2B, RAPGEF2, RAPGEF5, RAPGEF6, RARS2, RASAL2, RASGEF1C, RASGRP1, RASIP1, RASL11A, RASSF7, RAVER1, RBBP4, RBIS, RBL2, RBM10, RBM12B, RBM14,
RBM15B, RBM17, RBM18, RBM22, RBM23, RBM25, RBM27, RBM28, RBM34, RBM38, RBM39, RBM4, RBM48, RBM4B, RBM8A, RBPJL, RBPMS, RBSN, RC3H1, RCC1, RCCD1, RCE1, RCSD1, RDH10, RDH13,
REEP3, RELCH, RELL2, RELN, REPIN1, RER1, RERE, REV1, REV3L, REX1BD, REXO2, REXO4, RFC1, RFC2, RFC4, RFNG, RFTN1, RFX1, RFX2, RFX3, RGL2, RGS20, RGS5, RGS9, RHBDD1,
RHBDD2, RHBDD3, RHBDL1, RHCE, RHOBTB3, RHOG, RIC8A, RIGI, RIIAD1, RILP, RIMBP2, RIN1, RIOK1, RIPOR1, RIPPLY2, RIT1, RITA1, RLF, RLIG1, RMC1, RMDN1, RMDN3, RMI1, RMND1, RMND5B,
RNASE11, RNASE4, RNASET2, RND2, RND3, RNF10, RNF111, RNF115, RNF123, RNF126, RNF13, RNF130, RNF141, RNF144B, RNF145, RNF150, RNF151, RNF166, RNF167, RNF181, RNF207, RNF215, RNF217, RNF220, RNF225,
RNF31, RNF32, RNF34, RNF38, RNF39, RNFT1, RNFT2, RNH1, RNPEP, RNPEPL1, ROBO3, ROGDI, RORC, RPAP1, RPAP3, RPF2, RPL10, RPL10A, RPL11, RPL12, RPL14, RPL15, RPL22, RPL26L1, RPL27A,
RPL3, RPL30, RPL31, RPL34, RPL36, RPL36A, RPL36A-HNRNPH2, RPL37, RPL37A, RPL3L, RPL5, RPL6, RPL7, RPL7A, RPL7L1, RPL8, RPL9, RPLP0, RPN2, RPRD1B, RPS10, RPS12, RPS13, RPS14, RPS15,
RPS18, RPS19, RPS19BP1, RPS2, RPS21, RPS25, RPS26, RPS27, RPS3, RPS3A, RPS5, RPS6, RPS6KA1, RPS6KA4, RPS6KB1, RPS6KC1, RPS7, RPS8, RPS9, RPSA, RPTOR, RRAGC, RRAS, RREB1, RRM1,
RRM2B, RRP15, RRP36, RRP8, RSAD1, RSBN1, RSBN1L, RSF1, RSL1D1, RSPH14, RSPH3, RSPH6A, RSPH9, RSPRY1, RSRC1, RSRC2, RSRP1, RTKN, RTL10, RTL9, RTN2, RTN4, RTN4R, RUFY2, RUNX1,
RUSC1, RUSF1, RUVBL1, RUVBL2, RWDD2A, RYBP, S100A1, S100A13, S100A14, S100A16, S100A2, S100A7, S100Z, S1PR2, SACK1E, SACK1F, SACM1L, SAE1, SAFB, SAFB2, SAMD11, SAMD13, SAMD3, SAMD4B, SAMM50,
SAMSN1, SAP25, SAR1B, SARAF, SARS2, SART1, SART3, SAXO2, SCAF1, SCAMP1, SCAP, SCFD1, SCG5, SCGB1D1, SCGB2B2, SCGB3A2, SCIN, SCLT1, SCMH1, SCN3B, SCN4A, SCN9A, SCOC, SCT, SCX,
SCYL2, SDAD1, SDC3, SDCBP2, SDCCAG8, SDE2, SDF2, SDF2L1, SDHA, SDHAF4, SDHD, SEC13, SEC14L1, SEC14L2, SEC22B, SECISBP2, SELENOF, SELENOI, SELENOO, SELENOT, SELENOW, SELPLG, SEMA4B, SEMA6D, SENP1,
SENP5, SEPHS1, SEPHS2, SEPTIN11, SEPTIN2, SEPTIN4, SEPTIN9, SERBP1, SERGEF, SERINC1, SERINC4, SERINC5, SERPINB6, SERPINB7, SETD4, SETD5, SETD6, SETD9, SETDB1, SETX, SF1, SF3A3, SF3B3, SF3B6, SFI1,
SFPQ, SFT2D1, SFTPC, SFXN4, SFXN5, SGK3, SGSM3, SH2B2, SH2B3, SH2D4B, SH2D7, SH3BP4, SH3BP5L, SH3D19, SH3GL1, SH3RF2, SH3TC1, SH3YL1, SHARPIN, SHCBP1, SHFL, SHISA5, SIAH1, SIL1, SIPA1,
SIRT3, SIRT5, SIRT6, SIRT7, SIX5, SKA2, SKAP2, SKIC2, SKIC3, SKP1, SKP2, SLC10A5, SLC11A2, SLC12A4, SLC12A6, SLC12A9, SLC13A4, SLC15A4, SLC16A3, SLC17A7, SLC17A9, SLC19A1, SLC19A4P, SLC1A5, SLC1A7,
SLC20A1, SLC22A13, SLC22A14, SLC22A7, SLC25A1, SLC25A10, SLC25A12, SLC25A19, SLC25A23, SLC25A25, SLC25A27, SLC25A28, SLC25A3, SLC25A36, SLC25A37, SLC25A38, SLC25A42, SLC25A44, SLC25A45, SLC25A46, SLC25A51, SLC25A52, SLC26A2, SLC27A1, SLC27A3,
SLC27A5, SLC27A6, SLC2A1, SLC2A11, SLC2A4RG, SLC2A9, SLC30A6, SLC30A8, SLC31A1, SLC33A1, SLC33A2, SLC35A2, SLC35A5, SLC35B1, SLC35B2, SLC35B4, SLC35G6, SLC35H1, SLC37A1, SLC38A12, SLC38A2, SLC39A11, SLC39A5, SLC3A2, SLC41A2,
SLC43A3, SLC4A2, SLC50A1, SLC5A12, SLC5A2, SLC61A1, SLC66A1, SLC6A3, SLC75A1, SLC7A6, SLC7A6OS, SLC7A7, SLC7A8, SLCO2B1, SLCO3A1, SLFNL1, SLX4IP, SMAD3, SMAD4, SMAGP, SMAP2, SMARCAD1, SMARCC2, SMARCD1, SMARCD2,
SMARCD3, SMC2, SMC6, SMCHD1, SMG1, SMG7, SMG8, SMG9, SMIM12, SMIM7, SMKR1, SMTN, SMURF1, SNAI1, SNAI3, SNAP23, SNAP29, SNAP47, SNAPC4, SNAPC5, SND1, SNF8, SNRNP200, SNRNP25, SNRNP27,
SNRNP35, SNRNP40, SNRPA, SNRPB, SNRPD2, SNRPE, SNRPG, SNUPN, SNX11, SNX12, SNX25, SNX29, SNX3, SNX30, SOD1, SOD2, SOHLH2, SON, SORT1, SP1, SP3, SP4, SPACA3, SPACA6, SPACDR,
SPAG5, SPAG9, SPATA21, SPATA33, SPC25, SPDL1, SPEF1, SPG11, SPG7, SPIRE1, SPIRE2, SPMIP6, SPN, SPNS1, SPNS2, SPOCD1, SPOCK2, SPOP, SPOPL, SPOUT1, SPPL3, SPRING, SPRY4, SPRYD3, SPTA1,
SPTBN4, SPTSSA, SPTY2D1, SRA1, SRCIN1, SRD5A3, SREK1, SREK1IP1, SRFBP1, SRP14, SRP54, SRP68, SRP72, SRPK1, SRPK2, SRPRA, SRRM2, SRRT, SRSF1, SRSF11, SRSF5, SRSF7, SS18, SSBP3, SSBP4,
SSNA1, SSR1, SSR2, SSTR1, SSU72, ST20, ST3GAL1, ST6GAL1, ST6GALNAC6, ST7, ST7L, STAB1, STAC, STAG1, STAM, STAP2, STARD10, STARD7, STAT5B, STAU2, STEAP1B, STIM1, STIM2, STING1, STIP1,
STK11IP, STK17A, STK3, STK32B, STK40, STMN1, STMP1, STOM, STOML2, STON1, STPG1, STRAP, STRIP1, STRIP2, STRN4, STT3B, STX10, STX12, STX16, STX16-NPEPL1, STX18, STX1A, STX4, STX7, STXBP1,
STXBP2, STXBP5, STYXL1, SUB1, SUCLA2, SUCO, SUFU, SULF2, SUMO1, SUN1, SUPT3H, SUPT4H1, SUPT5H, SURF2, SURF6, SUSD2, SUSD6, SUV39H2, SVBP, SYBU, SYCE1L, SYCE2, SYCE3, SYCN, SYF2,
SYMPK, SYNCRIP, SYNGAP1, SYNGR2, SYNJ2, SYNRG, SYS1, SYS1-DBNDD2, SYT3, SYT7, SYTL1, SZRD1, SZT2, TAC4, TACO1, TACR2, TADA1, TADA3, TAF1, TAF10, TAF12, TAF13, TAF15, TAF2, TAF4B,
TAF8, TAGLN, TAL1, TAMALIN, TAMM41, TAOK2, TARBP2, TARDBP, TARS1, TARS2, TAS1R3, TASOR2, TATDN2, TATDN3, TBC1D10A, TBC1D14, TBC1D15, TBC1D17, TBC1D31, TBC1D32, TBC1D4, TBC1D7, TBCD, TBCE, TBK1,
TBL1X, TBL1XR1, TBL2, TBL3, TBX10, TBXA2R, TCAF1, TCAP, TCEA1, TCEANC, TCF25, TCF3, TCFL5, TCIRG1, TCP1, TCP11L1, TCP11L2, TDRD10, TDRD3, TECPR1, TEDC1, TEDC2, TEFM, TEKTIP1, TENT2,
TENT4A, TENT5B, TERB1, TET3, TEX14, TEX19, TEX22, TEX52, TFR2, TGFB3, TGFBR3, TGFBR3L, TGFBRAP1, TGM2, TGS1, THADA, THAP1, THAP11, THAP2, THAP4, THAP5, THAP6, THAP7, THAP8, THBS3,
THEMIS2, THNSL1, THOC1, THOC6, THSD7B, THSD8, THUMPD1, TICAM1, TIGAR, TIGD3, TIGD4, TIGD5, TIMM13, TIMM29, TIMM50, TIMP1, TINAGL1, TINF2, TIPARP, TJAP1, TJP2, TK2, TKFC, TKT, TLCD1,
TLCD2, TLCD3B, TLL2, TLN1, TM6SF2, TM7SF3, TM9SF1, TM9SF4, TMBIM4, TMBIM6, TMC4, TMC6, TMCO1, TMED10, TMED5, TMEM101, TMEM106A, TMEM107, TMEM116, TMEM120B, TMEM131, TMEM140, TMEM150B, TMEM164, TMEM167A,
TMEM167B, TMEM179, TMEM179B, TMEM18, TMEM181, TMEM183A, TMEM184A, TMEM187, TMEM200A, TMEM201, TMEM209, TMEM210, TMEM218, TMEM219, TMEM222, TMEM223, TMEM230, TMEM231, TMEM233, TMEM234, TMEM238, TMEM242, TMEM247, TMEM248, TMEM250,
TMEM260, TMEM263, TMEM267, TMEM269, TMEM33, TMEM38A, TMEM39A, TMEM41A, TMEM44, TMEM53, TMEM63B, TMEM69, TMEM70, TMEM86A, TMEM86B, TMEM94, TMOD4, TMPO, TMPRSS12, TNFAIP3, TNFRSF12A, TNFRSF19, TNFRSF6B, TNFRSF9, TNFSF13B,
TNFSF8, TNIK, TNIP3, TNK1, TNK2, TNNI1, TNNT1, TNPO1, TNPO2, TNRC18, TNRC6A, TNS2, TNXB, TOB2, TOE1, TOM1, TOMM40L, TOMM7, TOP3B, TOPBP1, TOR1AIP1, TOR1AIP2, TOR3A, TOR4A, TOX4,
TP53BP2, TP53I13, TP53I3, TPCN1, TPD52L1, TPGS2, TPH2, TPM3, TPM4, TPRG1, TPRKB, TPRN, TPT1, TRA2B, TRABD2A, TRAF3IP2, TRAF4, TRAF7, TRAFD1, TRAJ2, TRAJ40, TRAP1, TRAPPC1, TRAPPC12, TRAPPC14,
TRAPPC2L, TRAPPC4, TRAPPC9, TRBJ1-6, TRBV13, TRBV3-1, TRBV5-6, TRERF1, TREX1, TRIM16L, TRIM24, TRIM25, TRIM27, TRIM28, TRIM3, TRIM35, TRIM37, TRIM39, TRIM4, TRIM41, TRIM46, TRIM52, TRIM55, TRIM66, TRIM67,
TRIM68, TRIM7, TRIM71, TRIO, TRIP13, TRIP4, TRMT1, TRMT10A, TRMT10B, TRMT11, TRMT112, TRMT2A, TRMT61B, TRNT1, TROAP, TRPC4AP, TRPM4, TRPM7, TRUB2, TSC1, TSC22D2, TSEN34, TSEN54, TSFM, TSGA10,
TSGA10IP, TSLIG2, TSLIG3A, TSNAX, TSPAN31, TSPAN4, TSPOAP1, TSSC4, TTC1, TTC13, TTC14, TTC21A, TTC23, TTC23L, TTC31, TTC32, TTC33, TTC36, TTC39A, TTC4, TTC7A, TTC7B, TTF1, TTI1, TTI2,
TTK, TTL, TTLL13, TTLL3, TTLL4, TTYH1, TTYH2, TUBA1B, TUBB6, TUBD1, TUBE1, TUBGCP3, TUBGCP6, TUFT1, TULP2, TULP3, TULP4, TUSC2, TWF2, TXLNA, TXLNG, TXNDC11, TXNDC17, TXNDC8, TXNRD1,
TXNRD2, TYK2, TYRO3, U2SURP, UAP1, UBA1, UBA2, UBA52, UBA7, UBAC2, UBAP2L, UBB, UBE2B, UBE2D2, UBE2D3, UBE2F, UBE2F-SCLY, UBE2G2, UBE2I, UBE2L3, UBE2L6, UBE2M, UBE2O, UBE2Q1, UBE2R2,
UBE2T, UBE2V1, UBE2V2, UBE2Z, UBE3B, UBE4A, UBFD1, UBIAD1, UBL4A, UBL5, UBN1, UBN2, UBOX5, UBP1, UBQLN1, UBR2, UBR3, UBTD1, UBTF, UBXN10, UBXN11, UBXN2A, UBXN4, UBXN6, UCKL1,
UCP2, UFC1, UFD1, UFM1, UFSP1, UGGT1, ULK4, UMAD1, UNC45A, UNC50, UNKL, UPF1, UPF3A, UQCC1, UQCC2, UQCC3, UQCC6, UQCRB, UQCRC1, UQCRC2, URB1, UROS, USB1, USE1, USP1,
USP14, USP15, USP24, USP28, USP3, USP34, USP35, USP36, USP45, USP47, USP49, USP54, USP6NL, USP7, USP8, USPL1, UTP18, UTP23, UTP3, UVRAG, UVSSA, VAC14, VAMP4, VAMP5, VAPA,
VARS1, VARS2, VASH2, VASP, VAV1, VCL, VCPKMT, VDAC1, VDAC2, VDAC3, VEGFA, VEPH1, VEZF1, VGF, VGLL4, VIL1, VIPAS39, VIRMA, VKORC1, VMA12, VMA21, VMA22, VMAC, VMP1, VOPP1,
VPS13B, VPS13D, VPS26B, VPS28, VPS33B, VPS37A, VPS37B, VPS39, VPS50, VPS51, VPS52, VPS54, VPS9D1, VRK2, VSIG10, VSTM4, VTA1, VTI1B, VWA7, VWA8, WAC, WARS1, WARS2, WASF1, WASL,
WBP1, WBP2, WDR1, WDR11, WDR18, WDR25, WDR27, WDR3, WDR36, WDR4, WDR43, WDR44, WDR45, WDR45B, WDR46, WDR48, WDR55, WDR6, WDR62, WDR74, WDR81, WDR82, WDR83, WDR83OS, WDR91,
WDSUB1, WEE1, WFDC1, WHAMM, WIPI1, WIZ, WNK4, WRAP53, WSB2, WTAP, WWP1, WWP2, XBP1, XKR9, XPO1, XPOT, XRCC1, XRCC6, XRN1, XTBD1, XXYLT1, YAF2, YARS1, YARS2, YBEY,
YEATS2, YIF1A, YIF1B, YJU2, YME1L1, YPEL4, YPEL5, YRDC, YTHDF1, YWHAE, YWHAQ, YWHAZ, ZBED8, ZBTB11, ZBTB12, ZBTB17, ZBTB3, ZBTB37, ZBTB4, ZBTB45, ZBTB49, ZBTB5, ZBTB6, ZBTB7B, ZC2HC1C,
ZC3H10, ZC3H11D, ZC3H6, ZC3H7A, ZC3HAV1, ZC3HC1, ZCCHC24, ZCCHC7, ZCCHC8, ZCWPW1, ZDHHC2, ZDHHC4, ZDHHC5, ZDHHC7, ZDHHC8, ZEB2, ZFAND1, ZFAND6, ZFAT, ZFP36, ZFP36L2, ZFP37, ZFP62, ZFP91, ZFP91-CNTF,
ZFPM2, ZFTA, ZFYVE19, ZFYVE21, ZFYVE27, ZGPAT, ZKSCAN2, ZKSCAN8, ZMAT4, ZMYM6, ZMYND11, ZMYND12, ZMYND8, ZNF132, ZNF143, ZNF146, ZNF148, ZNF165, ZNF169, ZNF175, ZNF177, ZNF180, ZNF181, ZNF184, ZNF185,
ZNF189, ZNF195, ZNF197, ZNF2, ZNF200, ZNF205, ZNF213, ZNF221, ZNF223, ZNF227, ZNF23, ZNF233, ZNF236, ZNF24, ZNF250, ZNF253, ZNF254, ZNF260, ZNF263, ZNF274, ZNF276, ZNF280B, ZNF283, ZNF292, ZNF296,
ZNF3, ZNF318, ZNF319, ZNF324, ZNF331, ZNF33B, ZNF34, ZNF343, ZNF350, ZNF367, ZNF382, ZNF383, ZNF384, ZNF385A, ZNF391, ZNF394, ZNF397, ZNF398, ZNF404, ZNF407, ZNF425, ZNF426, ZNF43, ZNF432, ZNF440,
ZNF442, ZNF444, ZNF445, ZNF446, ZNF45, ZNF461, ZNF48, ZNF484, ZNF487, ZNF490, ZNF502, ZNF514, ZNF517, ZNF518A, ZNF521, ZNF528, ZNF530, ZNF544, ZNF546, ZNF548, ZNF558, ZNF565, ZNF566, ZNF573, ZNF574,
ZNF577, ZNF580, ZNF581, ZNF584, ZNF585A, ZNF585B, ZNF587, ZNF589, ZNF594, ZNF598, ZNF611, ZNF613, ZNF614, ZNF615, ZNF616, ZNF621, ZNF622, ZNF627, ZNF628, ZNF629, ZNF638, ZNF639, ZNF641, ZNF646, ZNF649,
ZNF653, ZNF655, ZNF669, ZNF678, ZNF687, ZNF691, ZNF701, ZNF706, ZNF721, ZNF74, ZNF747, ZNF75D, ZNF761, ZNF764, ZNF771, ZNF775, ZNF776, ZNF778, ZNF783, ZNF791, ZNF800, ZNF804B, ZNF808, ZNF83, ZNF830,
ZNF839, ZNF841, ZNF843, ZNFX1, ZNHIT2, ZP1, ZRANB2, ZSCAN10, ZSCAN22, ZSCAN25, ZSCAN26, ZSCAN29, ZSCAN30, ZSCAN31, ZSCAN9, ZSWIM2, ZSWIM4, ZSWIM7, ZXDC, ZYX, ZZZ3
